Organism: Escherichia coli K-12
Source: Gene Ontology annotations
Aspect: biological process
Evidence codes: IEA electronic annotation; IMP mutant phenotype

Genes annotated directly (3):
- msbA: involved in, IMP PMID:11278265
- mlaF: involved in, IEA
- lplT (lysophospholipid transporter): involved in, IEA

Complexes and other annotated entities (1):
- MsbA transporter complex: involved in, IMP PMID:11278265

Further genes annotated to more specific terms (42):
- acrA (multidrug efflux pump membrane fusion lipoprotein AcrA)
- acrB (multidrug efflux pump RND permease AcrB)
- acrD (multidrug efflux pump RND permease AcrD)
- emrA (multidrug efflux pump membrane fusion protein EmrA)
- emrB (multidrug efflux pump membrane subunit EmrB)
- emrK (tripartite efflux pump membrane fusion protein EmrK)
- emrY (tripartite efflux pump membrane subunit EmrY)
- fadD (long-chain-fatty-acid--CoA ligase)
- fadL (long-chain fatty acid outer membrane channel/bacteriophage T2 receptor)
- letB (lipophilic envelope spanning tunnel)
- lptA
- lptB
- lptC
- lptD (lipopolysaccharide assembly protein LptD)
- lptE (lipopolysaccharide assembly protein LptE)
- lptF
- lptG
- macA (ABC-type tripartite efflux pump membrane fusion protein)
- macB (ABC-type tripartite efflux pump ATP binding/membrane subunit)
- mdtA (multidrug efflux pump membrane fusion protein MdtA)
- mdtB (multidrug efflux pump RND permease subunit MdtB)
- mdtC (multidrug efflux pump RND permease subunit MdtC)
- mdtE (multidrug efflux pump membrane fusion protein MdtE)
- mdtF (multidrug efflux pump RND permease MdtF)
- mdtM (multidrug efflux pump/bile salt:H(+) antiporter/Na(+):H(+) antiporter/K(+):H(+) antiporter)
- mlaA
- mlaB
- mlaC
- mlaD
- mlaE
- murJ
- ompC (outer membrane porin C)
- pqiB
- putP (proline:Na(+) symporter)
- tcyJ (cystine ABC transporter periplasmic binding protein)
- tcyL (cystine ABC transporter membrane subunit)
- tolC (outer membrane channel TolC)
- wzxE
- ydbH
- ygiS (putative deoxycholate binding periplasmic protein)
- yhdP
- yhjD (putative transporter YhjD)

GO term: lipid transport
The directed movement of lipids into, out of or within a cell, or between cells, by means of some agent such as a transporter or pore. Lipids are compounds soluble in an organic solvent but not, or sparingly, in an aqueous solvent.
Identifier: GO:0006869
Parent terms: is a transport; part of lipid localization
Child terms with annotated genes: bile acid and bile salt transport (15); fatty acid transport (5); phospholipid transport (10); lipopolysaccharide transport (9); lipid translocation (4); polymyxin transport (2); glycolipid transport (3); intermembrane lipid transfer (9); fatty acid derivative transport (2)
